Set: general pace of development defective early emb WBPhenotype:0000126
Species: Caenorhabditis elegans
Database: WormEnrichr library Phenotypes WormBase 2018
Set type: genes associated with a phenotype

Genes (56):
- eif-1.A (Eukaryotic translation initiation factor 4C)
- yars-1 (Tyrosine--tRNA ligase)
- vps-11 (Vacuolar protein sorting-associated protein 11 homolog)
- Y43D4A.10 (pseudo)
- rnp-7 (U1 small nuclear ribonucleoprotein 70 kDa)
- icd-1 (Transcription factor BTF3 homolog)
- hsp-6 (Heat shock protein hsp-6)
- pdha-1 (Pyruvate dehydrogenase E1 component subunit alpha;putative pyruvate dehydrogenase E1 component subunit alpha, mitochondrial)
- ogdh-1 (2-oxoglutarate dehydrogenase, mitochondrial;oxoglutarate dehydrogenase (succinyl-transferring))
- T01G5.8 (uncharacterized protein)
- aldo-2 (Fructose-bisphosphate aldolase 2)
- ril-1 (RNAi-Induced Longevity)
- mina-1 (Messenger RNA-binding inhibitor of apoptosis 1)
- Y69A2AR.18 (F-ATPase gamma subunit)
- cts-1 (putative citrate synthase, mitochondrial)
- F23H11.5 (Deltamethrin resistance protein prag01 domain-containing protein)
- ndub-5 (NADH dehydrogenase)
- phb-1 (Mitochondrial prohibitin complex protein 1)
- ucr-1 (Cytochrome b-c1 complex subunit 1, mitochondrial;Peptidase M16 C-terminal domain-containing protein)
- tomm-22 (Mitochondrial import receptor subunit TOM22 homolog)
- ndus-8 (putative NADH dehydrogenase)
- asg-1 (putative ATP synthase subunit g 1, mitochondrial)
- iars-1 (Isoleucine--tRNA ligase, cytoplasmic)
- atp-4 (ATP synthase-coupling factor 6, mitochondrial)
- F59C6.12 (UPF0598 protein F59C6.12)
- mev-1 (Succinate dehydrogenase cytochrome b560 subunit, mitochondrial)
- tin-44 (putative mitochondrial import inner membrane translocase subunit tin-44)
- F29B9.11 (Cytochrome c oxidase polypeptide VIIc)
- prx-3 (Peroxisomal biogenesis factor 3)
- F58F12.1 (ATP synthase subunit delta, mitochondrial)
- vps-24 (Charged multivesicular body protein 3)
- ant-1.1 (ADP/ATP translocase)
- atp-5 (ATP synthase subunit d, mitochondrial)
- R53.4 (Putative ATP synthase subunit f, mitochondrial)
- mom-5 (Protein mom-5)
- atp-1 (ATP synthase subunit alpha, mitochondrial)
- nduf-7 (putative NADH dehydrogenase)
- dlat-1 (Dihydrolipoyllysine-residue acetyltransferase component of pyruvate dehydrogenase complex, mitochondrial)
- timm-17B.1 (putative mitochondrial import inner membrane translocase subunit tim-17B.1)
- idhg-1 (Isocitrate dehydrogenase)
- F36A2.7 (Cytochrome c oxidase subunit 4)
- ndub-2 (putative NADH dehydrogenase)
- K07A12.5 (MBD domain-containing protein;Pre-mRNA-splicing factor SLU7;Pre-mRNA-splicing factor SYF2)
- pri-2 (DNA primase large subunit)
- ndub-7 (NADH dehydrogenase)
- jmjd-4 (Jumonji domain-containing protein 4)
- aco-2 (putative aconitate hydratase, mitochondrial)
- nuo-2 (NADH dehydrogenase)
- Y82E9BR.3 (ATP synthase c subunit)
- nuo-4 (Deoxynucleoside kinase domain-containing protein;NADH dehydrogenase)
- F42A6.6 (Hikeshi-like N-terminal domain-containing protein;Hikeshi-like domain-containing protein)
- asb-1 (ATP synthase F(0) complex subunit B1, mitochondrial)
- rpn-9 (26S proteasome non-ATPase regulatory subunit 13)
- ndub-10 (NADH dehydrogenase)
- eif-2Bepsilon (Translation initiation factor eIF2B subunit epsilon)
- atp-2 (ATP synthase subunit beta, mitochondrial)
